# Oral Submucous Fibrosis

Organism: Homo sapiens
Source: Harmonizome dataset HuGE Navigator Gene-Phenotype Associations
Set type: phenotype
Association: gene-phenotype associations by automated GWAS curation
Measurement: genetic association by text-mining

Genes (29):
- COL1A1 (collagen type I alpha 1 chain)
- COL1A2 (collagen type I alpha 2 chain)
- CST3 (cystatin C)
- CTLA4 (cytotoxic T-lymphocyte associated protein 4)
- CYP1A1 (cytochrome P450 family 1 subfamily A member 1)
- CYP2E1 (cytochrome P450 family 2 subfamily E member 1)
- FAS (Fas cell surface death receptor)
- FASLG (Fas ligand)
- GSTM1 (glutathione S-transferase mu 1)
- GSTT1 (glutathione S-transferase theta 1)
- HLA-A (major histocompatibility complex, class I, A)
- HLA-B (major histocompatibility complex, class I, B)
- HLA-C (major histocompatibility complex, class I, C)
- HLA-DQB1 (major histocompatibility complex, class II, DQ beta 1)
- HLA-DRB1 (major histocompatibility complex, class II, DR beta 1)
- LOX (lysyl oxidase)
- LTA (lymphotoxin alpha)
- MMP1 (matrix metallopeptidase 1)
- MMP2 (matrix metallopeptidase 2)
- MMP3 (matrix metallopeptidase 3)
- MMP8 (matrix metallopeptidase 8)
- MMP9 (matrix metallopeptidase 9)
- NAT1 (N-acetyltransferase 1)
- PTGS2 (prostaglandin-endoperoxide synthase 2)
- TGFB1 (transforming growth factor beta 1)
- TNF (tumor necrosis factor)
- TP53 (tumor protein p53)
- XRCC1 (X-ray repair cross complementing 1)
- XRCC3 (X-ray repair cross complementing 3)
